Gene list: regulation of intrinsic apoptotic signaling pathway
Species: Homo sapiens
Database: Harmonizome dataset GO Biological Process Annotations 2015
Description: Any process that modulates the frequency, rate or extent of intrinsic apoptotic signaling pathway. (Gene Ontology, GO_2001242)
Link: http://amigo.geneontology.org/amigo/term/GO:2001242
Set type: biological process

Genes (142):
SRC, NFE2L2, TP53, PYCARD, USP47, HSPB1, PMAIP1, HIF1A, PLEKHF1, GCG, TMEM161A, CLU, SNAI1, CD74, NONO, TRAP1, S100A9, RIPK3, CDKN2D, NCK1, SFPQ, NME5, EPO, SNAI2, BCL2,
BCL2L1, XBP1, PLAGL2, DDIT3, GPX1, CD44, PGAP2, BDKRB2, HDAC2, ARHGEF2, SOD2, SKIL, ACKR3, FIS1, HTRA2, DAPK2, TRIAP1, NDUFA13, PDIA2, PARK7, PLAUR, ELL3, DDX3X, NKX3-1, LCK,
RAD9A, SEPTIN4, TAF9B, MMP9, TRIM32, SIRT1, BMF, BAD, VDAC2, NDUFS3, BUB1, WFS1, PIAS4, TMBIM6, TAF9, URI1, SPOP, AKT1, EI24, CCAR2, EIF2AK3, CREB3, CREB3L1, MIF, BCAP31,
BCL2L11, PRKRA, BAG5, FIGNL1, S100A8, NACC2, MAPK8IP1, FBH1, KDM1A, UBB, BCL2A1, SOD1, MSX1, RRN3, HYOU1, BCLAF1, CAV1, BCL2L12, ST20, ZNF385A, NHERF1, IL19, IL20RA, BCL2L2, OPA1,
IKBKG, RACK1, MCL1, MUC1, PPIF, UBQLN1, NOL3, PARL, PDILT, BID, SFRP2, SERINC3, MAPK7, SYVN1, SIAH1, DNM1L, BCL2L10, GRINA, IVNS1ABP, RRM2B, P4HB, PRKN, NOC2L, CYLD, NOX1,
STEAP3, VNN1, PDX1, SELENOS, YBX3, LRRK2, BAX, G2E3, TPT1, GSDME, TP73, PINK1, INS, CXCL12, HERPUD1, ING2, FBXW7
